# Sodium Selenite

Organism: Homo sapiens
Source: Harmonizome dataset CTD Gene-Chemical Interactions
Set type: chemical
Association: gene-chemical associations by manual literature curation
Measurement: association by literature curation

Genes (90):
ACTA2 AGER AKT1 ALAD AR ARG1 ATG5 BAX BCL2 BECN1 BIRC2 CALCA CASP3 CASP8 CASP9 CAT CCND1 CDKN1A CDKN1B CDKN2A CRP DIO2 DIO3 DNMT1 EP300
FOS FSHB GPX1 GPX3 GPX4 GSR GSTP1 H3-4 HDAC3 HGF HMOX1 HPGDS ICAM1 IFNG IL1B IL6 INS IRF3 JUN KLK3 LHB LIPE MAPK1 MAPK11 MAPK3
MAPK8 MAPK9 MMP2 MMP9 MYC NFE2L2 NOS1 NOS2 ODC1 PARP1 PDGFRB PPARG PRKCD PTGES PTGS2 PTK2 PTPN1 RAC1 RAD51 RELA SELE SELENOP SEPHS1 SEPHS2 SOD1
SOD2 SP1 TBK1 TBXAS1 TERT TGFB1 TICAM1 TNF TP53 TXNRD1 TXNRD2 UCP2 VCAM1 VDAC1 VEGFA

Link: http://ctdbase.org/detail.go?type=chem&acc=D018038
